microRNA set: amine biosynthetic process
Species: Homo sapiens
Database: miEAA, miRPathDB GO Biological process mature

microRNAs (1):
- hsa-miR-324-3p
